# ceh-22 (Homeobox domain-containing protein;Homeobox protein ceh-22)

Organism: Caenorhabditis elegans
Source: TFLink, small- and large-scale evidence

Targets (37):
ain-1 atx-2 cdk-9 cJTB-like cox-5A dnj-29 ears-2 egg-5 egl-30 fld-1 gly-13 hxk-2 idhg-1 ins-39 jtr-1 mlcd-1 mrps-28 mtcu-2 myo-2 nhl-2 nspc-17 otub-2 plrg-1 rpl-15 rpl-3
rpl-35 rpn-7 serp-1.1 spc-1 spe-48 sre-1 sre-23 tag-340 tasp-1 twk-5 unc-115 vig-1
